microRNA set: mesenchymal-epithelial cell signaling (GO:0060638)
Species: Mus musculus
Database: miEAA, GO Annotations indirect mature

microRNAs (8):
mmu-miR-3966, mmu-miR-3072-3p, mmu-miR-5125, mmu-miR-1192, mmu-miR-495-3p, mmu-miR-370-3p, mmu-miR-26a-5p, mmu-miR-146a-5p
